Hepatovirus A 1D VP1 mature peptide
Homo sapiens, Enrichr library Virus-Host PPI P-HIPSTer 2020

Set type: human proteins that interact, or are predicted to interact, with a virus or viral protein
Resource: http://phipster.org/

Genes (17):
BRCA1 FN1 GRB2 NPM1 SFN SRC SRPK2 STAT1 STAT3 TUBB VARS1 YWHAB YWHAE YWHAG YWHAH YWHAQ YWHAZ
